Wheezing
Homo sapiens, Enrichr library PheWeb 2019

Set type: genes mapped to variants associated with a trait
Resource: http://pheweb.sph.umich.edu/

Genes (25):
- DDX5 (DEAD-box helicase 5)
- GRM7 (glutamate metabotropic receptor 7)
- ACTR3B (actin related protein 3B)
- FMN2 (formin 2)
- TSHZ3 (teashirt zinc finger homeobox 3)
- VLDLR (very low density lipoprotein receptor)
- EFCAB8 (EF-hand calcium binding domain 8)
- TOM1L1 (target of myb1 like 1 membrane trafficking protein)
- ZNF507 (zinc finger protein 507)
- RPH3AL (rabphilin 3A like (without C2 domains))
- SNRPN (small nuclear ribonucleoprotein polypeptide N)
- TP63 (tumor protein p63)
- FASLG (Fas ligand)
- OR6S1 (olfactory receptor family 6 subfamily S member 1)
- FNIP2 (folliculin interacting protein 2)
- DOCK6 (dedicator of cytokinesis 6)
- FGF9 (fibroblast growth factor 9)
- RASGEF1B (RasGEF domain family member 1B)
- CDKAL1 (CDKAL1 threonylcarbamoyladenosine tRNA methylthiotransferase)
- PID1 (phosphotyrosine interaction domain containing 1)
- IGSF11 (immunoglobulin superfamily member 11)
- PHLDA1 (pleckstrin homology like domain family A member 1)
- PRR16 (proline rich 16)
- LGR5 (leucine rich repeat containing G protein-coupled receptor 5)
- PPID (peptidylprolyl isomerase D)
